hyperargininemia
Rattus norvegicus, Rat Genome Database disease ontology annotations

An urea cycle disorder that involves arginase deficiency resulting in elevated levels of plasma arginine.

Identifier: DOID:9278
Synonyms: ARG1 deficiencies; ARG1 deficiency; arginase deficiencies; Arginase Deficiency; arginase deficiency disease; arginase deficiency diseases
Parent terms: is a urea cycle disorder
Evidence codes: ISO sequence orthology; ISS sequence or structural similarity

Genes annotated directly (3):
- Slc7a2 (solute carrier family 7 member 2): ISO from ClinVar PMID:25741868
- Bmal1 (basic helix-loop-helix ARNT like 1): ISO from CTD PMID:27056296
- Arg1 (arginase 1): ISO from CTD; ISO from OMIM; ISO from ClinVar PMID:12052859; 1 more | susceptibility, ISO PMID:7649538
